Organism: Homo sapiens
Source: Human Phenotype Ontology gene annotations (part 2 of 2)

Genes with this phenotype in their diseases, continued:
- MTRR: Methylcobalamin deficiency type cblE (ORPHA:2169, occasional)
- MYCN: Megalencephaly-Polydactyly Syndrome (OMIM:620748, 3/3)
- MYMK: Carey-Fineman-Ziter syndrome 1 (OMIM:254940); Carey-Fineman-Ziter syndrome (ORPHA:1358, occasional)
- MYMX: Carey-Fineman-Ziter syndrome (ORPHA:1358, occasional)
- MYT1L: MYT1L-related developmental delay-intellectual disability-obesity syndrome (ORPHA:647799, occasional)
- NAA10: Ogden syndrome (OMIM:300855, 2/8); Ogden syndrome (ORPHA:276432, occasional)
- NADK2: progressive encephalopathy with leukodystrophy due to DECR deficiency (OMIM:616034, 2/2); Progressive encephalopathy with leukodystrophy due to DECR deficiency (ORPHA:431361, frequent)
- NAE1: neurodevelopmental disorder with dysmorphic facies and ischiopubic hypoplasia (OMIM:620210, 3/4)
- NANS: spondyloepimetaphyseal dysplasia, Genevieve type (OMIM:610442, occasional)
- NAXD (NAD(P)HX dehydratase): NAD(P)HX dehydratase deficiency (OMIM:618321, 1/6)
- NAXE: encephalopathy, progressive, early-onset, with brain edema and/or leukoencephalopathy, 1 (OMIM:617186, 3/6)
- NCAPD3: Autosomal recessive primary microcephaly (ORPHA:2512, frequent)
- NCAPG2: Khan-Khan-Katsanis syndrome (OMIM:618460, 1/2)
- NDE1: Hydranencephaly (ORPHA:2177, occasional); NDE1-related microhydranencephaly (OMIM:605013, 2/2)
- NDN: Prader-Willi syndrome due to maternal uniparental disomy of chromosome 15 (ORPHA:98754, very frequent); Prader-Willi syndrome due to paternal deletion of 15q11q13 type 2 (ORPHA:177904, very frequent); Prader-Willi syndrome due to paternal deletion of 15q11q13 type 1 (ORPHA:177901, very frequent)
- NDST1: intellectual developmental disorder, autosomal recessive 46 (OMIM:616116, 1/5)
- NDUFA6 (NADH:ubiquinone oxidoreductase subunit A6): mitochondrial complex I deficiency, nuclear type 33 (OMIM:618253, 1/4)
- NDUFA8: mitochondrial complex I deficiency, nuclear type 37 (OMIM:619272, 1/1)
- NDUFS2: mitochondrial complex I deficiency, nuclear type 6 (OMIM:618228, 1/6)
- NDUFS8: mitochondrial complex I deficiency, nuclear type 2 (OMIM:618222, 1/1)
- NEK10: Primary ciliary dyskinesia (ORPHA:244, very rare)
- NEXMIF: X-linked intellectual disability, Cantagrel type (ORPHA:85277, frequent)
- NFIA: brain malformations with or without urinary tract defects (OMIM:613735, 1/1); 1p31p32 microdeletion syndrome (ORPHA:401986, very frequent)
- NFIB: macrocephaly, acquired, with impaired intellectual development (OMIM:618286, 2/11)
- NFIX: Marshall-Smith syndrome (OMIM:602535, 4/25); Marshall-Smith syndrome (ORPHA:561, occasional); Malan overgrowth syndrome (ORPHA:420179, frequent); 1 more
- NGLY1: Alacrimia-choreoathetosis-liver dysfunction syndrome (ORPHA:404454, occasional)
- NIPBL (NIPBL cohesin loading factor): Cornelia de Lange syndrome (ORPHA:199, occasional)
- NME5: Primary ciliary dyskinesia (ORPHA:244, very rare)
- NME8: Primary ciliary dyskinesia (ORPHA:244, very rare)
- NOTCH2NLC: neuronal intranuclear inclusion disease (OMIM:603472, 47/51)
- NPAP1: Prader-Willi syndrome (OMIM:176270, frequent)
- NRAS: Linear nevus sebaceus syndrome (ORPHA:2612, very frequent)
- NRCAM: neurodevelopmental disorder with neuromuscular and skeletal abnormalities (OMIM:619833, 2/9)
- NSD1: Sotos syndrome (ORPHA:821, occasional); Sotos syndrome (OMIM:117550, 2/2)
- NSD2: Wolf-Hirschhorn syndrome (OMIM:194190)
- NUP188 (nucleoporin 188): sandestig-stefanova syndrome (OMIM:618804, 2/2)
- NUP37: Autosomal recessive primary microcephaly (ORPHA:2512, frequent)
- OCA2: Prader-Willi syndrome due to maternal uniparental disomy of chromosome 15 (ORPHA:98754, very frequent); Prader-Willi syndrome due to paternal deletion of 15q11q13 type 2 (ORPHA:177904, very frequent); Prader-Willi syndrome due to paternal deletion of 15q11q13 type 1 (ORPHA:177901, very frequent)
- OCLN: pseudo-TORCH syndrome 1 (OMIM:251290)
- OCRL: Oculocerebrorenal syndrome of Lowe (ORPHA:534, frequent); oculocerebrorenal syndrome (OMIM:309000)
- ODAD1: Primary ciliary dyskinesia (ORPHA:244, very rare)
- ODAD2 (outer dynein arm docking complex subunit 2): Primary ciliary dyskinesia (ORPHA:244, very rare)
- ODAD3: Primary ciliary dyskinesia (ORPHA:244, very rare)
- ODAD4 (outer dynein arm docking complex subunit 4): Primary ciliary dyskinesia (ORPHA:244, very rare)
- OFD1 (OFD1 centriole and centriolar satellite protein): Primary ciliary dyskinesia (ORPHA:244, very rare); Simpson-Golabi-Behmel syndrome type 2 (OMIM:300209, 1/3)
- OGDH: oxoglutaricaciduria (OMIM:203740, 1/2)
- OPHN1: X-linked intellectual disability-cerebellar hypoplasia syndrome (ORPHA:137831, frequent); intellectual developmental disorder, X-linked, syndromic, Billuart type (OMIM:300486, 4/5)
- OSGEP: Galloway-Mowat syndrome 3 (OMIM:617729)
- OSTM1: autosomal recessive osteopetrosis 5 (OMIM:259720, 2/4)
- OTUD5: multiple congenital anomalies-neurodevelopmental syndrome, X-linked (OMIM:301056, 8/10)
- OTUD6B: intellectual developmental disorder with dysmorphic facies, seizures, and distal limb anomalies (OMIM:617452); Early-onset seizures-distal limb anomalies-facial dysmorphism-global developmental delay syndrome (ORPHA:505237, frequent)
- PAFAH1B1: 17p13.3 microduplication syndrome (ORPHA:217385, occasional); Lissencephaly due to LIS1 mutation (ORPHA:95232, frequent); lissencephaly due to LIS1 mutation (OMIM:607432)
- PALB2: Fanconi anemia (ORPHA:84, occasional)
- PARN: Hoyeraal-Hreidarsson syndrome (ORPHA:3322, frequent)
- PAX6: Microphthalmia/Coloboma 12 (OMIM:120200)
- PCDH19: developmental and epileptic encephalopathy, 9 (OMIM:300088, 1/3)
- PCNT: Microcephalic osteodysplastic primordial dwarfism type II (ORPHA:2637, occasional)
- PDCD6IP: Autosomal recessive primary microcephaly (ORPHA:2512, frequent)
- PDE2A: intellectual developmental disorder with paroxysmal dyskinesia or seizures (OMIM:619150, 1/2)
- PDHA1: pyruvate dehydrogenase E1-alpha deficiency (OMIM:312170); Pyruvate dehydrogenase E1-alpha deficiency (ORPHA:79243, frequent)
- PDHB: Pyruvate dehydrogenase E1-beta deficiency (ORPHA:255138, occasional)
- PDHX: Pyruvate dehydrogenase E3-binding protein deficiency (ORPHA:255182, occasional)
- PDPN: 1p36 deletion syndrome (ORPHA:1606, very frequent)
- PEX1: peroxisome biogenesis disorder 1A (Zellweger) (OMIM:214100, 2/2)
- PHACTR1 (phosphatase and actin regulator 1): developmental and epileptic encephalopathy, 70 (OMIM:618298, 1/2)
- PHC1: Autosomal recessive primary microcephaly (ORPHA:2512, frequent)
- PHGDH: Neu-Laxova syndrome 1 (OMIM:256520, 1/1); 3-phosphoglycerate dehydrogenase deficiency, infantile/juvenile form (ORPHA:79351, occasional)
- PI4K2A: neurodevelopmental disorder with hyperkinetic movements, seizures, and structural brain abnormalities (OMIM:620732, 1/3)
- PI4KA: polymicrogyria, perisylvian, with cerebellar hypoplasia and arthrogryposis (OMIM:616531, 1/3)
- PIGA: multiple congenital anomalies-hypotonia-seizures syndrome 2 (OMIM:300868, 2/2)
- PIGB (phosphatidylinositol glycan anchor biosynthesis class B): developmental and epileptic encephalopathy, 80 (OMIM:618580, 2/14)
- PIGN (phosphatidylinositol glycan anchor biosynthesis class N): Fryns syndrome (ORPHA:2059, frequent); Multiple congenital anomalies-hypotonia-seizures syndrome (ORPHA:280633, occasional)
- PIGO: hyperphosphatasia with impaired intellectual development syndrome 2 (OMIM:614749, 1/3)
- PIGQ: developmental and epileptic encephalopathy, 77 (OMIM:618548, 1/1)
- PIK3CA: megalencephaly-capillary malformation-polymicrogyria syndrome (OMIM:602501); Hemimegalencephaly (ORPHA:99802, frequent); Megalencephaly-capillary malformation-polymicrogyria syndrome (ORPHA:60040, frequent)
- PIK3CD: Roifman-Chitayat Syndrome (OMIM:613328); Combined immunodeficiency with facio-oculo-skeletal anomalies (ORPHA:221139, frequent)
- PIK3R2: megalencephaly-polymicrogyria-polydactyly-hydrocephalus syndrome 1 (OMIM:603387, 13/13)
- PLAA: PLAA-associated neurodevelopmental disorder (ORPHA:521426, frequent); neurodevelopmental disorder with progressive microcephaly, spasticity, and brain anomalies (OMIM:617527, 5/9)
- PLCH1: holoprosencephaly 14 (OMIM:619895, 2/4)
- PLG: hypoplasminogenemia (OMIM:217090, 1/2)
- PLOD3 (procollagen-lysine,2-oxoglutarate 5-dioxygenase 3): bone fragility with contractures, arterial rupture, and deafness (OMIM:612394, 1/2)
- PLPBP: epilepsy, early-onset, vitamin B6-dependent (OMIM:617290); Pyridoxine-dependent-developmental and epileptic encephalopathy (ORPHA:3006, occasional)
- PNKP: microcephaly, seizures, and developmental delay (OMIM:613402, 6/6)
- POGZ: intellectual disability-microcephaly-strabismus-behavioral abnormalities syndrome (OMIM:616364, 10/10)
- POLR1A: acrofacial dysostosis Cincinnati type (OMIM:616462, 1/10); leukodystrophy, hypomyelinating, 27 (OMIM:620675, 3/4)
- POLR2A: neurodevelopmental disorder with hypotonia and variable intellectual and behavioral abnormalities (OMIM:618603, 5/16)
- POLRMT: combined oxidative phosphorylation deficiency 55 (OMIM:619743, 1/8)
- POMGNT1: Walker-Warburg syndrome (ORPHA:899, very frequent); Congenital muscular dystrophy with cerebellar involvement (ORPHA:370959, occasional); muscular dystrophy-dystroglycanopathy (congenital with brain and eye anomalies), type A3 (OMIM:253280); 1 more
- POMGNT2: Walker-Warburg syndrome (ORPHA:899, very frequent); muscular dystrophy-dystroglycanopathy (congenital with brain and eye anomalies), type a, 8 (OMIM:614830, 6/6)
- POMK: Walker-Warburg syndrome (ORPHA:899, very frequent); Congenital muscular dystrophy with cerebellar involvement (ORPHA:370959, occasional)
- POMT1: muscular dystrophy-dystroglycanopathy (congenital with brain and eye anomalies), type A1 (OMIM:236670); Walker-Warburg syndrome (ORPHA:899, very frequent); Congenital muscular dystrophy with intellectual disability (ORPHA:370968, occasional); 2 more
- POMT2: muscular dystrophy-dystroglycanopathy (congenital with brain and eye anomalies), type A1 (OMIM:236670); Walker-Warburg syndrome (ORPHA:899, very frequent); Congenital muscular dystrophy with intellectual disability (ORPHA:370968, occasional); 4 more
- PPFIBP1: neurodevelopmental disorder with seizures, microcephaly, and brain abnormalities (OMIM:620024, 1/9)
- PPP1R21: neurodevelopmental disorder with hypotonia, facial dysmorphism, and brain abnormalities (OMIM:619383, 3/3)
- PPP2CA: Houge-Janssens syndrome 3 (OMIM:618354, 4/16)
- PPP2R1A: Houge-Janssens syndrome 2 (OMIM:616362, 2/5); Houge-Janssens syndrome type 2 (ORPHA:457284, frequent)
- PPP2R5D: Houge-Janssens syndrome 1 (OMIM:616355, 3/15)
- PRDM16: 1p36 deletion syndrome (ORPHA:1606, very frequent)
- PRKCZ: 1p36 deletion syndrome (ORPHA:1606, very frequent)
- PRNP: Huntington disease-like 1 (ORPHA:157941, frequent)
- PSAP: Krabbe disease due to saposin A deficiency (OMIM:611722, 1/1)
- PSAT1: Neu-Laxova syndrome 2 (OMIM:616038, 2/5)
- PTBP1 (polypyrimidine tract binding protein 1): STAD syndrome (OMIM:621495, 2/2)
- PTCH1: Monosomy 9q22.3 syndrome (ORPHA:77301, frequent)
- PTDSS1: Lenz-Majewski hyperostotic dwarfism (OMIM:151050, 2/3)
- PUF60: Intellectual disability-cardiac anomalies-short stature-joint laxity syndrome (ORPHA:508498, occasional)
- PUS3: Severe growth deficiency-strabismus-extensive dermal melanocytosis-intellectual disability syndrome (ORPHA:488627, occasional); severe growth deficiency-strabismus-extensive dermal melanocytosis-intellectual disability syndrome (OMIM:617051, 1/3)
- PUS7: intellectual developmental disorder with abnormal behavior, microcephaly, and short stature (OMIM:618342, 1/2)
- PWAR1: Prader-Willi syndrome (OMIM:176270, frequent)
- PWRN1: Prader-Willi syndrome (OMIM:176270, frequent)
- PYCR2: Autosomal recessive primary microcephaly (ORPHA:2512, frequent)
- QARS1: diffuse cerebral and cerebellar atrophy - intractable seizures - progressive microcephaly syndrome (OMIM:615760)
- RAB11B: neurodevelopmental disorder with ataxic gait, absent speech, and decreased cortical white matter (OMIM:617807, 5/5)
- RAB18: Warburg micro syndrome 3 (OMIM:614222, 3/7)
- RAB3GAP2: Martsolf syndrome 1 (OMIM:212720, 1/2)
- RAC1: Microcephaly-corpus callosum and cerebellar vermis hypoplasia-facial dysmorphism-intellectual disability syndrome (ORPHA:500159, occasional)
- RAC3: neurodevelopmental disorder with structural brain anomalies and dysmorphic facies (OMIM:618577)
- RAD21 (RAD21 cohesin complex component): Trichorhinophalangeal syndrome type 2 (ORPHA:502, occasional); Cornelia de Lange syndrome 4 (OMIM:614701, 1/1); Cornelia de Lange syndrome (ORPHA:199, occasional)
- RAD51: Fanconi anemia (ORPHA:84, occasional)
- RAD51C: Fanconi anemia (ORPHA:84, occasional)
- RAI1 (retinoic acid induced 1): Smith-Magenis syndrome (ORPHA:819, frequent); Smith-Magenis syndrome (OMIM:182290, frequent)
- RAP1B: thrombocytopenia 11 with multiple congenital anomalies and dysmorphic facies (OMIM:620654, 1/1)
- REL: 2p15p16.1 microdeletion syndrome (ORPHA:261349, occasional)
- RERE: 1p36 deletion syndrome (ORPHA:1606, very frequent); RERE-related neurodevelopmental syndrome (ORPHA:494344, occasional); neurodevelopmental disorder with or without anomalies of the brain, eye, or heart (OMIM:616975, 3/8)
- RFWD3: Fanconi anemia, complementation group W (OMIM:617784); Fanconi anemia (ORPHA:84, occasional)
- RHOBTB2: developmental and epileptic encephalopathy, 64 (OMIM:618004, 1/10)
- RNASEH2A: Aicardi-Goutieres syndrome 4 (OMIM:610333); Aicardi-Goutières syndrome (ORPHA:51, frequent)
- RNASEH2B: Aicardi-Goutières syndrome (ORPHA:51, frequent)
- RNASEH2C: Aicardi-Goutières syndrome (ORPHA:51, frequent)
- RNASET2: cystic leukoencephalopathy without megalencephaly (OMIM:612951, occasional)
- RNF113A (ring finger protein 113A): Trichothiodystrophy (ORPHA:33364, occasional)
- RNF125: Tenorio syndrome (OMIM:616260, 2/4)
- RNF213: Moyamoya disease (ORPHA:2573, frequent)
- RNU2-2: developmental and epileptic encephalopathy 119 (OMIM:621304, 1/1)
- RNU4-2: neurodevelopmental disorder with hypotonia, brain anomalies, distinctive facies, and absent language (OMIM:620851, 8/55)
- RNU5B-1: neurodevelopmental disorder with seizures and joint laxity (OMIM:621302, 3/3)
- RNU7-1: Aicardi-Goutières syndrome (ORPHA:51, frequent)
- ROBO1 (roundabout guidance receptor 1): neurooculorenal syndrome (OMIM:620305, 2/10)
- ROGDI: amelocerebrohypohidrotic syndrome (OMIM:226750)
- RPGR (retinitis pigmentosa GTPase regulator): Primary ciliary dyskinesia (ORPHA:244, very rare)
- RPS6KA3: Coffin-Lowry syndrome (OMIM:303600, 1/1); Coffin-Lowry syndrome (ORPHA:192, frequent)
- RRAS2: noonan syndrome 12 (OMIM:618624, 1/9)
- RSPH1: Primary ciliary dyskinesia (ORPHA:244, very rare)
- RSPH3: Primary ciliary dyskinesia (ORPHA:244, very rare)
- RSPH4A (radial spoke head component 4A): Primary ciliary dyskinesia (ORPHA:244, very rare)
- RSPH9: Primary ciliary dyskinesia (ORPHA:244, very rare)
- RTEL1: Hoyeraal-Hreidarsson syndrome (ORPHA:3322, frequent)
- RTTN: Microcephalic cortical malformations-short stature due to RTTN deficiency (ORPHA:468631, frequent)
- RXYLT1: Walker-Warburg syndrome (ORPHA:899, very frequent)
- SAMHD1: Aicardi-Goutières syndrome (ORPHA:51, frequent)
- SARS1: Autosomal recessive primary microcephaly (ORPHA:2512, frequent)
- SASS6: Autosomal recessive primary microcephaly (ORPHA:2512, frequent)
- SATB1: KOHLSCHUTTER-TONZ SYNDROME-LIKE (OMIM:619229, 2/25)
- SCO2: cardioencephalomyopathy, fatal infantile, due to cytochrome c oxidase deficiency 1 (OMIM:604377, 1/3)
- SEC31A: neurodevelopmental disorder with spastic quadriplegia, optic atrophy, seizures, and structural brain anomalies (OMIM:618651, 2/2)
- SEPSECS: Pontocerebellar hypoplasia type 2 (ORPHA:2524, occasional)
- SETBP1: Schinzel-Giedion midface retraction syndrome (OMIM:269150); Schinzel-Giedion syndrome (ORPHA:798, frequent)
- SETD2: Luscan-Lumish syndrome (OMIM:616831)
- SETD5: Distal deletion 3p syndrome (ORPHA:1620, occasional)
- SH2B1: Proximal 16p11.2 microdeletion syndrome (ORPHA:261197, occasional)
- SHANK3: Phelan-McDermid syndrome (OMIM:606232, occasional)
- SHH (sonic hedgehog signaling molecule): holoprosencephaly 3 (OMIM:142945)
- SHMT2: neurodevelopmental disorder with cardiomyopathy, spasticity, and brain abnormalities (OMIM:619121, 1/5)
- SHPK (sedoheptulokinase): Isolated sedoheptulokinase deficiency (ORPHA:440713, frequent)
- SHQ1: neurodevelopmental disorder with dystonia and seizures (OMIM:619922, 1/1)
- SIM1: SIM1-related Prader-Willi-like syndrome (ORPHA:398079, frequent)
- SIN3A: chromosome 15q24 deletion syndrome (OMIM:613406, 3/12); SIN3-related intellectual disability syndrome due to a point mutation (ORPHA:500166, frequent)
- SIN3B: SIN3-related intellectual disability syndrome due to a point mutation (ORPHA:500166, frequent)
- SKI: 1p36 deletion syndrome (ORPHA:1606, very frequent); Shprintzen-Goldberg syndrome (ORPHA:2462, occasional)
- SLC12A6 (solute carrier family 12 member 6): agenesis of the corpus callosum with peripheral neuropathy (OMIM:218000, 1/3)
- SLC25A1: D,L-2-hydroxyglutaric aciduria (OMIM:615182)
- SLC25A19: Amish lethal microcephaly (ORPHA:99742, frequent)
- SLC31A1: neurodegeneration and seizures due to copper transport defect (OMIM:620306, 2/2)
- SLC32A1: developmental and epileptic encephalopathy 114 (OMIM:620774, 1/4)
- SLC39A8: SLC39A8-CDG (ORPHA:468699, occasional)
- SLC6A9: atypical glycine encephalopathy (OMIM:617301)
- SLC9A6: Christianson syndrome (ORPHA:85278, frequent)
- SLITRK2: intellectual developmental disorder, X-linked 111 (OMIM:301107, 1/6)
- SLX4: Fanconi anemia (ORPHA:84, occasional)
- SMC1A: Cornelia de Lange syndrome 2 (OMIM:300590); Cornelia de Lange syndrome (ORPHA:199, occasional)
- SMC3: Cornelia de Lange syndrome (ORPHA:199, occasional)
- SMO: Curry-Jones syndrome (OMIM:601707, 6/10); Curry-Jones syndrome (ORPHA:1553, frequent)
- SNAPIN: neurodevelopmental disorder with structural brain abnormalities and craniofacial abnormalities (OMIM:621393, 4/5)
- SNHG14: Prader-Willi syndrome (OMIM:176270, frequent)
- SNIP1: psychomotor retardation, epilepsy, and craniofacial dysmorphism (OMIM:614501, 2/2)
- SNORD115-1: Prader-Willi syndrome (OMIM:176270, frequent)
- SNORD116-1: Prader-Willi syndrome (OMIM:176270, frequent)
- SNRPN (small nuclear ribonucleoprotein polypeptide N): Prader-Willi syndrome due to maternal uniparental disomy of chromosome 15 (ORPHA:98754, very frequent); Prader-Willi syndrome due to paternal deletion of 15q11q13 type 2 (ORPHA:177904, very frequent); Prader-Willi syndrome due to paternal deletion of 15q11q13 type 1 (ORPHA:177901, very frequent)
- SON: ZTTK syndrome (OMIM:617140, 14/19); ZTTK syndrome (ORPHA:500150, frequent)
- SOX9: Campomelic dysplasia (ORPHA:140, occasional)
- SPAG1: Primary ciliary dyskinesia (ORPHA:244, very rare)
- SPEF2: Primary ciliary dyskinesia (ORPHA:244, very rare)
- SPEN: 1p36 deletion syndrome (ORPHA:1606, very frequent)
- SPOUT1: neurodevelopmental disorder with poor growth, seizures, and brain abnormalities (OMIM:621154, 3/3)
- SPTBN1: developmental delay, impaired speech, and behavioral abnormalities (OMIM:619475, 2/29)
- STAC3: Bailey-Bloch congenital myopathy (OMIM:255995, occasional)
- STIL: Autosomal recessive primary microcephaly (ORPHA:2512, frequent)
- STK36: Primary ciliary dyskinesia (ORPHA:244, very rare)
- STRADA: Polyhydramnios-megalencephaly-symptomatic epilepsy syndrome (ORPHA:500533, frequent); polyhydramnios, megalencephaly, and symptomatic epilepsy (OMIM:611087)
- SUCLA2: Mitochondrial DNA depletion syndrome, encephalomyopathic form with methylmalonic aciduria (ORPHA:1933, very frequent)
- SUMF1: mucosulfatidosis (OMIM:272200)
- SV2A (synaptic vesicle glycoprotein 2A): developmental and epileptic encephalopathy 113 (OMIM:620772, 2/2)
- TAF1: intellectual developmental disorder, X-linked, syndromic 33 (OMIM:300966, 5/8)
- TAF13 (TATA-box binding protein associated factor 13): Autosomal recessive primary microcephaly (ORPHA:2512, frequent)
- TAPT1: complex lethal osteochondrodysplasia (OMIM:616897)
- TARS1: Trichothiodystrophy (ORPHA:33364, occasional)
- TBC1D24: DOORS syndrome (OMIM:220500)
- TBC1D2B: neurodevelopmental disorder with seizures and gingival overgrowth (OMIM:619323, 1/4)
- TBC1D32: Alsahan-Harris syndrome (OMIM:621307, 1/6)
- TBCD: early-onset progressive diffuse brain atrophy-microcephaly-muscle weakness-optic atrophy syndrome (OMIM:617193, 2/7)
- TBCE: hypoparathyroidism-retardation-dysmorphism syndrome (OMIM:241410); Sanjad-Sakati syndrome (ORPHA:2323, occasional)
- TBCK: TBCK-related encephalopathy-severe hypotonia-craniofacial dysmorphism syndrome (ORPHA:488632, frequent); hypotonia, infantile, with psychomotor retardation and characteristic facies 3 (OMIM:616900, 7/7)
- TBK1 (TANK binding kinase 1): autoinflammation with arthritis and vasculitis (OMIM:620880, 1/1)
- TBL1XR1: Pierpont syndrome (ORPHA:487825, occasional)
- TCF4: Pitt-Hopkins syndrome (OMIM:610954, 1/5)
- TCP1: intellectual developmental disorder with polymicrogyria and seizures (OMIM:621021, 1/2)
- TERC: Hoyeraal-Hreidarsson syndrome (ORPHA:3322, frequent)
- TERT: Hoyeraal-Hreidarsson syndrome (ORPHA:3322, frequent)
- TET3: Beck-Fahrner syndrome (OMIM:618798, 1/8)
- TGDS: Pierre-Robin sequence-Manzke dysostosis-clinodactyly of the index finger syndrome (ORPHA:1388, occasional)
- THOC2: intellectual developmental disorder, X-linked, syndromic, Kumar type (OMIM:300957, 14/32)
- THOC6: THOC6-related developmental delay-microcephaly-facial dysmorphism syndrome (ORPHA:363444, frequent)
- TIMMDC1: mitochondrial complex I deficiency, nuclear type 31 (OMIM:618251, 1/3)
- TINF2: Hoyeraal-Hreidarsson syndrome (ORPHA:3322, frequent)
- TMCO1: Cerebrofaciothoracic dysplasia (ORPHA:1394, frequent)
- TMEM107: orofaciodigital syndrome 16 (OMIM:617563)
- TMTC3: lissencephaly 8 (OMIM:617255, 7/9)
- TMX2: neurodevelopmental disorder with microcephaly, cortical malformations, and spasticity (OMIM:618730, 6/6)
- TNNI3: cardiomyopathy, familial restrictive, 1 (OMIM:115210)
- TNPO2: intellectual developmental disorder with hypotonia, impaired speech, and dysmorphic facies (OMIM:619556)
- TOE1: pontocerebellar hypoplasia type 7 (OMIM:614969, 6/12)
- TPRKB: Galloway-Mowat syndrome 5 (OMIM:617731, 1/2)
- TRA2B (transformer 2 beta homolog): Ramond-Elliott neurodevelopmental syndrome (OMIM:621421, 6/12)
- TRAF7: cardiac, facial, and digital anomalies with developmental delay (OMIM:618164, 2/7)
- TRAIP: Seckel syndrome 9 (OMIM:616777, 1/3)
- TRAPPC10: Autosomal recessive primary microcephaly (ORPHA:2512, frequent)
- TRAPPC12: early-onset progressive encephalopathy-hearing loss-pons hypoplasia-brain atrophy syndrome (OMIM:617669, 3/3); Early-onset progressive encephalopathy-hearing loss-pons hypoplasia-brain atrophy syndrome (ORPHA:500144, frequent)
- TRAPPC14: Autosomal recessive primary microcephaly (ORPHA:2512, frequent)
- TRAPPC6B: neurodevelopmental disorder with microcephaly, epilepsy, and brain atrophy (OMIM:617862, 4/4)
- TREM2: Nasu-Hakola disease (ORPHA:2770, very frequent)
- TREX1: Aicardi-Goutières syndrome (ORPHA:51, frequent)
- TRIM37: mulibrey nanism (OMIM:253250, 6/42)
- TRIM71: hydrocephalus, congenital communicating, 1 (OMIM:618667, 3/3)
- TRIP13: Mosaic variegated aneuploidy syndrome (ORPHA:1052, very frequent)
- TRPM3: neurodevelopmental disorder with hypotonia, dysmorphic facies, and skeletal anomalies, with or without seizures (OMIM:620224, 1/8)
- TRPS1 (transcriptional repressor GATA binding 1): Trichorhinophalangeal syndrome type 2 (ORPHA:502, occasional)
- TRPV6: hyperparathyroidism, transient neonatal (OMIM:618188, 1/6)
- TRRAP: developmental delay with or without dysmorphic facies and autism (OMIM:618454, 3/24)
- TSEN15: Pontocerebellar hypoplasia type 2 (ORPHA:2524, occasional)
- TSEN2: pontocerebellar hypoplasia type 2B (OMIM:612389, occasional); Pontocerebellar hypoplasia type 2 (ORPHA:2524, occasional)
- TSEN34: Pontocerebellar hypoplasia type 2 (ORPHA:2524, occasional)
- TSEN54: Pontocerebellar hypoplasia type 2 (ORPHA:2524, occasional)
- TSFM: fatal mitochondrial disease due to combined oxidative phosphorylation defect type 3 (OMIM:610505, 1/2)
- TTC12: Primary ciliary dyskinesia (ORPHA:244, very rare)
- TUBA1A: lissencephaly due to TUBA1A mutation (OMIM:611603, 8/8); Tubulinopathy-associated dysgyria (ORPHA:467166, frequent); Lissencephaly due to TUBA1A mutation (ORPHA:171680, very frequent)
- TUBB2A (tubulin beta 2A class IIa): complex cortical dysplasia with other brain malformations 5 (OMIM:615763, 1/2)
- TUBB2B: Tubulinopathy-associated dysgyria (ORPHA:467166, frequent)
- TUBB3: Tubulinopathy-associated dysgyria (ORPHA:467166, frequent)
- TYROBP: Nasu-Hakola disease (ORPHA:2770, very frequent)
- UBE2T: Fanconi anemia (ORPHA:84, occasional)
- UBE3B: oculocerebrofacial syndrome, Kaufman type (OMIM:244450)
- UBE4B: 1p36 deletion syndrome (ORPHA:1606, very frequent)
- UBTF: Childhood-onset motor and cognitive regression syndrome with extrapyramidal movement disorder (ORPHA:500180, occasional)
- UGDH: developmental and epileptic encephalopathy, 84 (OMIM:618792)
- USP18: pseudo-TORCH syndrome 2 (OMIM:617397, 1/5)
- USP7: Hao-Fountain syndrome due to 16p13.2 microdeletion (ORPHA:500055, occasional)
- USP9X: intellectual developmental disorder, X-linked 99, syndromic, female-restricted (OMIM:300968, 8/11); X-linked female restricted facial dysmorphism-short stature-choanal atresia-intellectual disability (ORPHA:480880, occasional)
- VPS11 (VPS11 core subunit of CORVET and HOPS complexes): leukodystrophy, hypomyelinating, 12 (OMIM:616683); VPS11-related autosomal recessive hypomyelinating leukodystrophy (ORPHA:466934, frequent)
- VPS35L: 3C syndrome (ORPHA:7, frequent)
- VPS37A: Autosomal recessive spastic paraplegia type 53 (ORPHA:319199, very rare)
- VPS53: pontocerebellar hypoplasia type 2E (OMIM:615851, 1/2)
- VSX1: craniofacial anomalies and anterior segment dysgenesis syndrome (OMIM:614195, 1/3)
- WAC: Facial dysmorphism-developmental delay-behavioral abnormalities syndrome due to WAC point mutation (ORPHA:466950, occasional); Facial dysmorphism-developmental delay-behavioral abnormalities syndrome due to 10p11.21p12.31 microdeletion (ORPHA:284169, occasional)
- WARS1 (tryptophanyl-tRNA synthetase 1): Autosomal recessive primary microcephaly (ORPHA:2512, frequent)
- WARS2: WARS2-related combined oxidative phosphorylation defect (ORPHA:572798, frequent); neurodevelopmental disorder, mitochondrial, with abnormal movements and lactic acidosis, with or without seizures (OMIM:617710, 1/1)
- WASF1: neurodevelopmental disorder with absent language and variable seizures (OMIM:618707, 2/5)
- WASHC5: 3C syndrome (ORPHA:7, frequent)
- WBP4 (WW domain binding protein 4): NEURODEVELOPMENTAL DISORDER WITH HYPOTONIA, FEEDING DIFFICULTIES, FACIAL DYSMORPHISM, AND BRAIN ABNORMALITIES (OMIM:620852, 2/9)
- WDR26: Intellectual disability-seizures-abnormal gait-facial dysmorphism syndrome (ORPHA:513456, occasional); Skraban-Deardorff syndrome (OMIM:617616)
- WDR35: Short rib-polydactyly syndrome, Verma-Naumoff type (ORPHA:93271, occasional)
- WDR45B: neurodevelopmental disorder with spastic quadriplegia and brain abnormalities with or without seizures (OMIM:617977, 7/11)
- WDR62: Autosomal recessive primary microcephaly (ORPHA:2512, frequent)
- WDR73: Galloway-Mowat syndrome 1 (OMIM:251300)
- WDR81: hydrocephalus, congenital, 3, with brain anomalies (OMIM:617967, 1/5)
- WDR83OS: neurodevelopmental disorder with variable familial hypercholanemia (OMIM:621016, 2/10)
- WHCR: Wolf-Hirschhorn syndrome (OMIM:194190)
- XPO1: 2p15p16.1 microdeletion syndrome (ORPHA:261349, occasional)
- XRCC2: Fanconi anemia (ORPHA:84, occasional)
- XRCC4: short stature, microcephaly, and endocrine dysfunction (OMIM:616541)
- YARS1: neurologic, endocrine, and pancreatic disease, multisystem, infantile-onset 2 (OMIM:619418, 1/2)
- YME1L1: optic atrophy 11 (OMIM:617302, 1/4)
- YWHAE: 17p13.3 microduplication syndrome (ORPHA:217385, occasional)
- YY1: Gabriele-de Vries syndrome (ORPHA:506358, occasional)
- ZBTB11: intellectual developmental disorder, autosomal recessive 69 (OMIM:618383, 1/3)
- ZBTB20: Primrose syndrome (OMIM:259050, 3/6)
- ZC4H2 (zinc finger C4H2-type containing): Wieacker-Wolff syndrome, female-restricted (OMIM:301041)
- ZEB2 (zinc finger E-box binding homeobox 2): Mowat-Wilson syndrome (OMIM:235730)
- ZIC2: holoprosencephaly 5 (OMIM:609637, 1/1)
- ZMIZ1: neurodevelopmental disorder with dysmorphic facies and distal skeletal anomalies (OMIM:618659)
- ZMYND10: Primary ciliary dyskinesia (ORPHA:244, very rare)
- ZNF148: global developmental delay, absent or hypoplastic corpus callosum, and dysmorphic facies (OMIM:617260, 1/4)
- ZNF292: intellectual developmental disorder, autosomal dominant 64 (OMIM:619188, 1/12)
- ZNF335: Microcephalic primordial dwarfism due to ZNF335 deficiency (ORPHA:329228, very frequent)
- ZNF462: Weiss-Kruszka syndrome (OMIM:618619, 1/15)
- ZNF699: DEGCAGS syndrome (OMIM:619488, 1/13)
- ZNHIT3: PEHO syndrome (ORPHA:2836, frequent)
- ZSWIM6 (zinc finger SWIM-type containing 6): acromelic frontonasal dysostosis (OMIM:603671, 2/4); Acromelic frontonasal dysplasia (ORPHA:1827, frequent)

Genes in whose patients this phenotype was looked for and not seen (1):
- NOTCH3 : autosomal recessive cerebral arteriopathy with subcortical infarcts and leukoencephalopathy 1 (OMIM:621295, 0/1)

Further genes annotated to more specific terms (155):
AARS2, AFG2B, AHI1, ALDH3A2, ALDH6A1, ALG3, ARID1A, ARID2, ASXL3, ATP6AP2, ATP6V0A2, ATP6V1B2, ATP6V1E1, ATXN1, ATXN2, ATXN3, B4GALT1, B9D1, B9D2, BCOR, C2CD3, CASK, CCDC174, CDC42BPB, CDKN1C,
CEP290, CHD7, CLCN3, CLTC, COASY, COG1, COG5, COX20, CUX1, DCX, DNMT1, DOCK6, DOK7, DPF2, DPH1, DPH2, DTYMK, EBF3, EIF2B5, ESAM, ESCO2, EVC, EVC2, EXOC2, EXOC3L2,
FAR1, FBXW11, FTO, GAN, GeneID:105259599, GJB2, GJB6, GLDN, GLUL, GPC3, GPC4, GRM1, GRN, GTF3C3, HS6ST2, HYLS1, IFT56, IGF2, INPP5E, KCNJ6, KCNN2, KCNQ1, KCNQ1OT1, KCTD1, KIF21A,
KIF5A, KLHL15, LAMA1, MAB21L1, MAPKAPK5, MDGA2, MRE11, MRPS16, MTHFS, MTM1, MUSK, MYOD1, NAA80, NDUFB11, NEK1, NIPA1, NIPA2, NOTCH3, NPHP3, NUP88, ODC1, PGAP1, PGAP2, PGAP3, PIEZO2,
PMM2, PMPCA, POLR3A, PPP1CB, PTPMT1, PTPN23, PUM1, RAB3GAP1, RAPSN, RBMX, RNU12, RNU4ATAC, RNU6ATAC, RPGRIP1, RPGRIP1L, SEMA3E, SLC18A3, SLC35A2, SMAD2, SMARCA4, SMARCB1, SMARCC2, SMARCD1, SMARCE1, SMG9,
SOX11, SOX4, SPG11, SPRED2, SRPK3, TAF8, TAOK1, TCTN1, TCTN2, TCTN3, TMEM138, TMEM147, TMEM216, TMEM231, TMEM237, TMEM63B, TMEM67, TNFRSF11A, TTC5, TUBB, TUBG1, TXNDC15, VPS13A, VPS51, VRK1,
WLS, YIPF5, ZIC1, ZIC4, ZRSR2

Phenotype: Ventriculomegaly
An increase in size of the ventricular system of the brain.
Identifier: HP:0002119
Synonyms: Cerebral ventricular dilatation; Dilated cerebral ventricle; Dilated cerebral ventricles; Dilated ventricles; Enlarged cerebral ventricles; Enlarged ventricles
Parent terms: is a Abnormal cerebral ventricle morphology
Child terms with annotated genes: Dilated fourth ventricle (174); Lateral ventricle dilatation (106); Dilated third ventricle (17); Progressive ventriculomegaly (1); Mild fetal ventriculomegaly (8); Enlarged fossa interpeduncularis (4); Enlarged sylvian cistern (5)
